Organism: Homo sapiens
Source: Gene Ontology annotations
Aspect: cellular component
Evidence codes: IDA direct assay; IEA electronic annotation

Genes annotated directly (2):
- LAMP1: located in, IEA
- MPEG1 (macrophage expressed 1): is active in, IDA PMID:31537793

GO term: phagolysosome membrane
The lipid bilayer surrounding a phagolysosome.
Identifier: GO:0061474
Parent terms: is a lysosomal membrane; is a phagocytic vesicle membrane; part of phagolysosome
